Set: GOBP_RESPONSE_TO_VIRUS
Species: Mus musculus
Database: MSigDB 2026.2.Mm, GO biological process
Description: response to virus
Exact source: GO:0009615

Members (426):
Gtf2f1, Agbl4, Tbk1, Ifngr1, Eif2ak2, Isg20, Trim35, Hif1a, Apob, Ivns1abp, Irf7, Gpr146, Pla2g10, Ifit3, Lyset, Tgfb1, Gbp4, Oas1a, F2rl1, Trim52, Xpr1, Zc3h12a, Oas1e, Il12b, Il4,
Ddx56, Mov10, Irf2, Rela, Mtor, Itgb8, Selenok, Ifitm6, Ifnb1, Cgas, Dhx16, Exosc4, Trim30a, Nlrc5, Ddx3x, Cd207, Nlrp4f, Lgals8, Eif2ak4, Il12rb1, Cfl1, Usp27x, Sin3a, Gm13275, Nlrp4e,
Bpifa1, Arih2, Tlr3, Morc3, Ifitm1, Ppm1b, Trim80, Hdac6, Ifi44, Smpd1, Ift80, Ttc4, Slfn9, Bst2, Treml4, Chuk, Oas3, Rps15a, Il15, Nmb, Uri1, Pim2, Spon2, Rnf185, Traf3ip3,
Ndufaf4, Pou2f2, Irf5, Armc5, Irgm2, Tagap, Yju2b, Trim21, Rnf135, Tmem120a, Clu, Irf1, Ifna11, Ifnar1, Psma2, Mst1r, Ripk3, Zmynd11, Ifna6, Ifit2, Dicer1, Aicda, Itgb6, Itch, Epg5,
Nlrp6, Dtx4, Traf3, Nlrp4c, Trim65, Hyal3, Ifi44l, Trim25, Zdhhc11, Hsp90aa1, Atg14, Plscr1, Oas1d, Lsm14a, Tgtp1, Ifi207, Atg12, Myo1f, Kcnj8, Smarca5, Trim38, Ncbp3, Trim5, Ifnar2, Ube2n,
Rnase6, Irak3, Gli2, Bcl3, Ifngr2, Mul1, Ifitm2, Oprk1, Lyz2, Trim6, Cul5, Nlrp4a, Rnf216, Usp7, Mbl2, Duox1, Tnf, Prf1, Sting1, Chrm2, Ifi27l2a, Lcn2, Cd86, Foxp3, Bnip3,
Aim2, Oas2, Muc19, Usp29, Parp9, Stat2, Penk, Mir181b-1, Tlr9, Bcl2l1, Trim56, Dtx3l, Stmn1, Gbf1, Trim10, Ubl7, Cxadr, Ifna14, Ercc6, Apobec3, Ifna13, Hyal2, Ifnab, Serinc3, Trim32,
Cd8a, C1qbp, Ifnl3, Trim31, Gm13271, Rrp1b, Dhx36, Crebzf, Mapk14, Nmi, Trim27, Heatr9, Senp7, Fgl2, Zc3hav1, Nlrp3, Pbld1, Atg16l1, Ube2f, Atg7, Chmp3, Traf6, H2-Q7, Pmaip1, Hspb1,
Ufl1, Tnfsf4, Il12a, Rab2b, Acta2, Il6, Marchf2, Il33, Wdfy4, Agbl5, Uap1, Sap30bp, Mapk11, Setd2, Gpr108, Usp18, Mmp12, Ccl19, Slfn8, Ifna7, Pycard, Trim28, Kat2a, Riok3, Clpb,
Ccl5, Ifna2, Ifnl2, Trim8, Ifna5, Isg15, Calr, Odc1, Ifit1bl1, Pcbp2, Stat1, Dhx58, Ifitm3, Apobec1, Zmpste24, Gsdme, Nlrp1a, Pbld2, Slc38a8, Hyal1, Ifitm7, Fmr1, Gm13283, Usp17le, Ube2w,
Ifnk, Zbp1, Rnf7, Vwce, Kctd9, Rnf26rt, Ptpn22, Dhx9, Trim15, Gm13276, Myd88, Ptprc, Ncr1, Ifnlr1, Garin5a, Rsad2, Mavs, Cd40, Htra1, Trex1, Ifit1bl2, Atf2, Il17ra, Lyst, Zdhhc1,
Trim62, Nlrp4b, Usp38, Il21, Map3k14, Nt5c2, Dhx15, Bnip3l, Rheb, G3bp1, Pqbp1, Dus2, Prkra, Ifna15, Il27, Trim30c, Fadd, Tbx21, Tlr8, Cxcl10, Casp1, Rb1cc1, Tarbp2, Ifna16, Ifna12,
Nfkbiz, Hcfc2, Nfkb1, Gpam, Ddit4, Ifit1, Herc6, Duox2, Tlr7, Cnot7, Igtp, Vapb, Trim44, Oasl2, Ifit3b, Rtp4, Phb1, Unc13d, Mlkl, Rnasel, Syk, Card9, Ddx41, Smad3, Trim59,
Hes1, Gm11772, Mid2, Gbp2, Ap1s1, Phb2, Zcchc3, Ilrun, Atg5, Ifih1, Ifna1, Tomm70a, Acod1, Ticam2, Nlrp9b, Pde12, Cd2ap, Elmod2, Pml, Trim30d, Gbp7, Batf3, Mir499, Nt5c3, Ifne,
Sftpd, Spn, Gbp5, Traf3ip2, Samhd1, Flt3, Il23a, Cr2, Trim26, Nmbr, Oas1c, Fv1, Trim41, Gata3, Crebbp, Rnf26, Aup1, Trim13, Trim12c, Klra8, Ifna4, Znfx1, Irf3, Oas1f, Dhx35,
Cdk6, Trim7, Usp44, Ext1, Serinc5, Ddx60, Arf1, Cul1, Abcc9, Ikbke, Cd37, Il1b, Cxcl9, Nlrp1b, Eef1g, Tgtp2, Trim14, Akap1, Armh3, Il23r, Ncbp1, Skp2, Smurf1, Tlr13, Bax,
Cct5, Trim11, Otud4, Npc2, Ddx1, Tspan32, Adar, Pou2af1, Ticam1, Lgals9, Rigi, Oas1h, Atad3a, Ifng, Nck1, Ppara, Itgax, Bcl2, Shfl, Irgm1, Traf3ip1, Oasl1, Usp20, Exosc5, Ifna9,
Ddx21
